adipokinetic hormone binding
Macaca mulatta, Gene Ontology annotations

Binding to an adipokinetic hormone. Adipokinetic hormones (AKHs) are peptide hormones that are involved in the mobilization of sugar and lipids from the insect fat body during energy-requiring activities such as flight and locomotion. They also contribute to hemolymph sugar homeostasis.

Identifier: GO:0097004
Synonyms: AKH binding
Parent terms: is a peptide hormone binding
Aspect: molecular function
Evidence codes: IEA electronic annotation; ISS sequence or structural similarity

Genes annotated directly (2):
- CMKLR1 (chemerin chemokine-like receptor 1): enables, IEA
- CMKLR2 (chemerin chemokine-like receptor 2): enables, IEA; ISS
